microRNA set: zinc ion import into organelle (GO:0062111)
Species: Homo sapiens
Database: miEAA, GO Annotations indirect mature

microRNAs (132):
hsa-let-7b-5p, hsa-miR-101-3p, hsa-miR-105-5p, hsa-miR-106a-5p, hsa-miR-106b-5p, hsa-miR-1178-3p, hsa-miR-1228-3p, hsa-miR-1247-3p, hsa-miR-1277-5p, hsa-miR-1281, hsa-miR-129-5p, hsa-miR-1303, hsa-miR-135a-3p, hsa-miR-155-5p, hsa-miR-16-5p, hsa-miR-17-5p, hsa-miR-1827, hsa-miR-186-5p, hsa-miR-187-5p, hsa-miR-1910-3p, hsa-miR-193b-3p, hsa-miR-1976, hsa-miR-20a-5p, hsa-miR-20b-5p, hsa-miR-218-5p,
hsa-miR-26b-5p, hsa-miR-29a-3p, hsa-miR-29b-3p, hsa-miR-29c-3p, hsa-miR-31-3p, hsa-miR-3133, hsa-miR-3189-3p, hsa-miR-3191-5p, hsa-miR-335-3p, hsa-miR-335-5p, hsa-miR-33a-3p, hsa-miR-33a-5p, hsa-miR-33b-5p, hsa-miR-361-5p, hsa-miR-3611, hsa-miR-3612, hsa-miR-3674, hsa-miR-3680-3p, hsa-miR-3689d, hsa-miR-377-3p, hsa-miR-3907, hsa-miR-3934-3p, hsa-miR-3945, hsa-miR-4253, hsa-miR-4279,
hsa-miR-4327, hsa-miR-4424, hsa-miR-4485-5p, hsa-miR-4501, hsa-miR-4506, hsa-miR-450b-5p, hsa-miR-4524b-3p, hsa-miR-4537, hsa-miR-4539, hsa-miR-455-3p, hsa-miR-4695-5p, hsa-miR-4722-3p, hsa-miR-4724-5p, hsa-miR-4731-5p, hsa-miR-4732-5p, hsa-miR-4735-3p, hsa-miR-4772-3p, hsa-miR-4781-3p, hsa-miR-496, hsa-miR-497-3p, hsa-miR-503-3p, hsa-miR-507, hsa-miR-5089-5p, hsa-miR-511-5p, hsa-miR-519a-3p,
hsa-miR-519b-3p, hsa-miR-519c-3p, hsa-miR-519d-3p, hsa-miR-526b-3p, hsa-miR-526b-5p, hsa-miR-548aa, hsa-miR-548ac, hsa-miR-548ap-3p, hsa-miR-548bb-3p, hsa-miR-548d-3p, hsa-miR-548h-3p, hsa-miR-548t-3p, hsa-miR-548z, hsa-miR-557, hsa-miR-5571-5p, hsa-miR-5584-3p, hsa-miR-5589-5p, hsa-miR-5682, hsa-miR-5692a, hsa-miR-582-5p, hsa-miR-6134, hsa-miR-615-3p, hsa-miR-619-5p, hsa-miR-635, hsa-miR-6499-3p,
hsa-miR-650, hsa-miR-6506-5p, hsa-miR-6511a-5p, hsa-miR-6511b-5p, hsa-miR-6516-5p, hsa-miR-655-5p, hsa-miR-665, hsa-miR-6727-3p, hsa-miR-6728-3p, hsa-miR-6744-5p, hsa-miR-6747-3p, hsa-miR-6755-5p, hsa-miR-6774-5p, hsa-miR-6776-3p, hsa-miR-6778-3p, hsa-miR-6807-5p, hsa-miR-6811-5p, hsa-miR-6830-3p, hsa-miR-6832-5p, hsa-miR-6840-3p, hsa-miR-6841-5p, hsa-miR-6851-5p, hsa-miR-6862-5p, hsa-miR-6871-3p, hsa-miR-6880-5p,
hsa-miR-6890-3p, hsa-miR-7158-5p, hsa-miR-7705, hsa-miR-7847-3p, hsa-miR-7853-5p, hsa-miR-888-5p, hsa-miR-93-5p
